Organism: Homo sapiens
Source: Harmonizome dataset Pathway Commons Protein-Protein Interactions
Set type: interacting protein
Association: protein-protein associations from low-throughput or high-throughput protein-protein interaction data
Measurement: association by data aggregation

Genes (210):
A2M, ABI1, ABI2, AIFM1, AKT1, AKT2, AKT3, ANXA1, ANXA2, AP1M2, BAG6, BAIAP2, BCR, BRK1, BTK, CACNA1H, CALR, CANX, CD1A, CD1B, CD1D, CD1E, CD247, CD28, CD3G,
CD80, CD86, CD8A, CDC37, CEP43, CNTRL, CPSF6, CRYAB, CSK, CSTB, CUX1, CYFIP2, DNAJA1, DNAJB11, E2F4, E2F5, EGFR, EIF4H, ERBB3, ESYT2, FCGR1A, FCGR2A, FCGR3A, FCGRT, FGF1,
FGF10, FGF16, FGF17, FGF18, FGF19, FGF2, FGF20, FGF22, FGF23, FGF3, FGF4, FGF5, FGF6, FGF7, FGF8, FGF9, FGFR1, FGFR1OP2, FGFR2, FGFR3, FGFR4, FTH1, FYN, GAB1, GAB2,
GOLGA4, GRAP2, GRB2, GRB7, GSN, H4C6, HDAC3, HFE, HLA-A, HLA-B, HLA-C, HLA-E, HLA-F, HLA-G, HNRNPA2B1, HNRNPH2, HSBP1, HSP90AA1, HSP90AB1, HSPA5, IGHG1, IGHG2, IGHG3, IGHG4, IGKC,
IGKV1-5, IGKV4-1, IGLC1, IGLC2, IGLC3, IGLC6, IL2, IL2RA, IL2RB, IL2RG, ITK, JUN, KL, KLB, LAT, LAT2, LCK, LCP2, LILRB1, LIN37, LIN52, LIN54, LIN9, LRRFIP1, LTF,
MAP1B, MAP1S, MAPK12, MAPK15, MASP1, MR1, MRPS14, MRPS17, MRPS23, MRPS27, MRPS28, MYBL1, MYBL2, MYC, MYL11, MYL12A, MYO18A, NCKAP1, NCOR1, NPM1, NSFL1C, P4HB, PAG1, PARK7, PCOLCE,
PDAP1, PDIA3, PDPK1, PHLDA1, PIK3CA, PIK3CB, PIK3R1, PIK3R2, PIK3R3, PLCG1, PLCG2, PRDX5, PRKCQ, PRSS23, PTCD3, PTPN6, RAC1, RAE1, RASSF3, RBBP4, RBL2, RBM14, RHOA, RPLP1, RPLP2,
S100A10, SHC1, SIN3A, SLC4A2, SOS1, SRP9, SSR1, STIP1, STK3, STK4, SYK, TAF1, TAP1, TAP2, TAPBP, TBL1XR1, TEC, TFDP1, TFDP2, TFRC, TRIM24, TSNAX, TUBA4A, TUFM, TXK,
UBC, VAV1, VAV2, VAV3, VCL, WASF1, WASF2, WASF3, WDR81, ZMYM2

Gene set: B2M
beta-2-microglobulin. This gene encodes a serum protein found in association with the major histocompatibility complex (MHC) class I heavy chain on the surface of nearly all nucleated cells. The protein has a predominantly beta-pleated sheet structure that can form amyloid fibrils in some pathological conditions. The encoded antimicrobial protein displays antibacterial activity in amniotic fluid. A mutation in this gene has been shown to result in hypercatabolic hypoproteinemia.[provided by RefSeq, Aug 2014] (NCBI Entrez Gene Database, 567)
Link: http://www.ncbi.nlm.nih.gov/gene/567
